Organism: Saccharomyces cerevisiae S288C
Source: Gene Ontology annotations
Aspect: molecular function
Evidence codes: EXP inferred from experiment; IDA direct assay; IEA electronic annotation

Genes annotated directly (1):
- ALG2: enables, EXP PMID:16878994; IDA PMID:35136180; IEA

GO term: GDP-Man:Man(2)GlcNAc(2)-PP-Dol alpha-1,6-mannosyltransferase activity
Catalysis of the reaction: an alpha-D-Man-(1->3)-beta-D-Man-(1->4)-beta-D-GlcNAc-(1->4)-alpha-D-GlcNAc-diphospho-di-trans,poly-cis-dolichol + GDP-alpha-D-mannose = an alpha-D-Man-(1->3)-[alpha-D-Man-(1->6)]-beta-D-Man-(1->4)-beta-D-GlcNAc-(1->4)-alpha-D-GlcNAc-diphospho-di-trans,poly-cis-dolichol + GDP + H+.
Identifier: GO:0102704
Parent terms: is a alpha-1,6-mannosyltransferase activity; is a GlcNAc(2)-PP-Dol mannosyltransferase activity
